Organism: Xenopus tropicalis
Source: Gene Ontology annotations
Aspect: molecular function
Evidence codes: IBA biological aspect of ancestor; IEA electronic annotation

Genes annotated directly (2):
- synm (synemin): enables, IBA
- nes (nestin): enables, IEA

Further genes annotated to more specific terms (2):
eppk1, sack1h

GO term: intermediate filament binding
Binding to an intermediate filament, a distinct elongated structure, characteristically 10 nm in diameter, that occurs in the cytoplasm of higher eukaryotic cells. Intermediate filaments form a fibrous system, composed of chemically heterogeneous subunits and involved in mechanically integrating the various components of the cytoplasmic space.
Identifier: GO:0019215
Parent terms: is a binding
Child terms with annotated genes: keratin filament binding (2)
